# BEND4

Organism: Homo sapiens
Source: miEAA, miRTarBase mature

microRNAs (47):
hsa-miR-518d-5p, hsa-miR-4530, hsa-miR-4519, hsa-miR-4777-5p, hsa-miR-6858-3p, hsa-miR-505-5p, hsa-miR-518f-5p, hsa-miR-519a-5p, hsa-miR-202-3p, hsa-miR-4428, hsa-miR-4668-3p, hsa-miR-4672, hsa-miR-518e-5p, hsa-miR-520g-5p, hsa-miR-101-3p, hsa-let-7a-5p, hsa-miR-6499-3p, hsa-miR-523-5p, hsa-miR-26b-5p, hsa-miR-98-5p, hsa-miR-6768-5p, hsa-let-7e-5p, hsa-miR-526a-5p, hsa-miR-944, hsa-miR-519c-5p,
hsa-miR-520c-5p, hsa-miR-5680, hsa-miR-551b-5p, hsa-let-7c-5p, hsa-miR-519b-5p, hsa-miR-3671, hsa-miR-505-3p, hsa-miR-376b-3p, hsa-miR-6814-5p, hsa-miR-3121-3p, hsa-miR-3163, hsa-let-7i-5p, hsa-let-7d-5p, hsa-miR-522-5p, hsa-miR-376a-3p, hsa-let-7f-5p, hsa-miR-4500, hsa-let-7b-5p, hsa-miR-4458, hsa-let-7g-5p, hsa-miR-664a-3p, hsa-miR-6733-3p
